GO term: COPII-coated vesicle cargo loading
Species: Drosophila melanogaster
Database: Gene Ontology annotations
Description: The formation of a macromolecular complex between the COPII coat proteins and proteins and/or lipoproteins that are going to be transported by the COPII vesicle to the Golgi.
Identifier: GO:0090110
Synonyms: cargo loading into COPII vesicle; cargo loading into COPII-coated vesicle; cargo selection into COPII-coated vesicle
Parent terms: is a vesicle cargo loading; is a intracellular transport; part of COPII-coated vesicle budding
Aspect: biological process
Evidence codes: IBA biological aspect of ancestor; ISS sequence or structural similarity

Genes annotated directly (4):
- Sec24CD (Secretory 24CD): involved in, ISS; IBA
- Sec31 (Secretory 31): involved in, IBA
- Sec24AB (Secretory 24AB): involved in, ISS; IBA
- Sec23 (Secretory 23): involved in, IBA
